# daunorubicin metabolic process

Organism: Homo sapiens
Source: miEAA, miRPathDB GO Biological process mature

microRNAs (3):
- hsa-miR-155-5p
- hsa-miR-34a-5p
- hsa-miR-943
